Organism: Mus musculus
Source: Mouse Genome Informatics, Mammalian Phenotype annotations of single-gene genotypes

Genes whose perturbation gives this phenotype (13):
- Cep78 (centrosomal protein 78): Cep78<em2Gpt>/Cep78<em2Gpt> PMID:36206347
- Cnga3 (cyclic nucleotide gated channel alpha 3): Cnga3<tm1Biel>/Cnga3<tm1Biel> PMID:10377453; Cnga3<cpfl5>/Cnga3<cpfl5> PMID:22509403
- Cngb3 (cyclic nucleotide gated channel beta 3): Cngb3<tm1Dgen>/Cngb3<tm1Dgen> PMID:19767295
- Cyp4v3 (cytochrome P450, family 4, subfamily v, polypeptide 3): Cyp4v3<em1Xsu>/Cyp4v3<em1Xsu> PMID:35230417
- Gucy2e (guanylate cyclase 2e): Gucy2e<tm1Gar>/Gucy2e<tm1Gar> PMID:17255100
- Lrat (lecithin-retinol acyltransferase (phosphatidylcholine-retinol-O-acyltransferase)): Lrat<tm1Kpal>/Lrat<tm1Kpal> PMID:18296659
- Prkcq (protein kinase C, theta): Prkcq<rpea1>/Prkcq<rpea1> PMID:27603725
- Prom1 (prominin 1): Prom1<tm1Pec>/Prom1<tm1Pec> PMID:19228982
- Prph2 (peripherin 2): Prph2<em1Sal>/Prph2<+> PMID:37914688; Prph2<em1Sal>/Prph2<em1Sal> PMID:37914688
- Rab28 (RAB28, member RAS oncogene family): Rab28<tm1d(EUCOMM)Hmgu>/Rab28<tm1d(EUCOMM)Hmgu> PMID:30228185; Rab28<tm1d(EUCOMM)Wtsi>/Rab28<tm1d(EUCOMM)Wtsi> PMID:30228185
- Rorb (RAR-related orphan receptor beta): Rorb<hstp-2J>/Rorb<hstp-2J> PMID:37300435
- Sdccag8 (serologically defined colon cancer antigen 8): Sdccag8<em1Lji>/Sdccag8<em1Lji> PMID:35503560
- Sema4a (sema domain, immunoglobulin domain (Ig), transmembrane domain (TM) and short cytoplasmic domain, (semaphorin) 4A): Sema4a<Gt(OST393408)Lex>/Sema4a<Gt(OST393408)Lex> PMID:15277503

Further genes annotated to more specific terms (6):
Atp8a2 Chd7 Rs1 Mirc40 Mef2d Slc24a1

Phenotype: abnormal retina cone cell outer segment morphology
any structural anomaly of the retinal cone cell region in which the visual pigment rhodopsin is in invaginations of the cell membrane
Identifier: MP:0008449
Synonyms: abnormal COS morphology; abnormal retinal cone cell outer segment morphology
Parent terms: is a abnormal retina cone cell morphology; is a abnormal photoreceptor outer segment morphology
Child terms with annotated genes: long retina cone cell outer segment (1); short retina cone cell outer segment (8)
